Kinase: CSNK1G2 (casein kinase 1 gamma 2)
Species: Homo sapiens
Database: KEA3, Cheng.PPI library
Content: binding partners compiled by Cheng and colleagues

Interacting proteins (9):
- CERT1 (ceramide transporter 1)
- MTA1 (metastasis associated 1)
- NCK1 (NCK adaptor protein 1)
- PER1 (period circadian regulator 1)
- PPP1R14A (protein phosphatase 1 regulatory inhibitor subunit 14A)
- RAP1GAP (RAP1 GTPase activating protein)
- RUNDC3B (RUN domain containing 3B)
- SMAD3 (SMAD family member 3)
- WDCP (WD repeat and coiled coil containing)
